Organism: Mus musculus
Source: miEAA, miRTarBase mature

microRNAs (10):
- mmu-miR-103-3p
- mmu-miR-107-3p
- mmu-miR-1904
- mmu-miR-1906
- mmu-miR-3098-3p
- mmu-miR-3102-3p
- mmu-miR-342-3p
- mmu-miR-377-3p
- mmu-miR-384-3p
- mmu-miR-684

microRNA set: Mbtps2
